# habituation (GO:0046959)

Organism: Mus musculus
Source: miEAA, GO Annotations indirect mature

microRNAs (14):
mmu-miR-9-5p, mmu-miR-301b-3p, mmu-miR-26a-5p, mmu-miR-709, mmu-miR-183-5p, mmu-miR-804, mmu-miR-1927, mmu-miR-19b-3p, mmu-miR-532-5p, mmu-miR-298-5p, mmu-miR-511-5p, mmu-miR-340-5p, mmu-miR-136-5p, mmu-miR-24-3p
